Organism: Homo sapiens
Source: Blood transcription modules (Li and others, 2014)

Genes (33):
TLE4, MELK, ARID4A, HMGA1, HOXA9, ZNF367, POLE2, RAD51, UNG, RANBP1, MEIS2, MAP4K1, CDC6, OSBPL7, DCK, ATAD2, MCM6, FBXO5, STMN1, MCM2, EZH2, PCNA, RFC1, MCM4, NR3C2,
SRSF1, GMNN, WEE1, PCLAF, ERBIN, E2F7, H2BC12, ARHGAP6

Module: E2F1 targets (Q3) (M10.0)
